Organism: Homo sapiens
Source: Harmonizome dataset Reactome Pathways
Set type: pathway
Association: protein-pathway associations from curated pathways
Measurement: association by literature curation

Genes (32):
- NUP88 (nucleoporin 88)
- NUP62 (nucleoporin 62)
- NUP205 (nucleoporin 205)
- NUP188 (nucleoporin 188)
- NUP50 (nucleoporin 50)
- AAAS (aladin WD repeat nucleoporin)
- NUP42 (nucleoporin 42)
- EIF4E (eukaryotic translation initiation factor 4E)
- ALYREF (Aly/REF export factor)
- NUP155 (nucleoporin 155)
- NUP37 (nucleoporin 37)
- NUP85 (nucleoporin 85)
- NUP35 (nucleoporin 35)
- NUP210 (nucleoporin 210)
- NUP98 (nucleoporin 98 and 96 precursor)
- NUP107 (nucleoporin 107)
- NCBP1 (nuclear cap binding protein subunit 1)
- NUP93 (nucleoporin 93)
- NUP43 (nucleoporin 43)
- RAE1 (ribonucleic acid export 1)
- RANBP2 (RAN binding protein 2)
- NUP160 (nucleoporin 160)
- SEH1L (SEH1 like nucleoporin)
- NUP133 (nucleoporin 133)
- TPR (translocated promoter region, nuclear basket protein)
- POM121 (POM121 transmembrane nucleoporin)
- NUP58 (nucleoporin 58)
- NUP54 (nucleoporin 54)
- NCBP2 (nuclear cap binding protein subunit 2)
- NXF1 (nuclear RNA export factor 1)
- NUP214 (nucleoporin 214)
- NUP153 (nucleoporin 153)

Set: Transport of the SLBP independent Mature mRNA
Link: http://www.reactome.org/PathwayBrowser/#/R-HSA-159227
